# NONHSAG043282

Organism: Homo sapiens
Source: miEAA, NPInter mature

microRNAs (7):
- hsa-miR-130a-3p
- hsa-miR-23a-3p
- hsa-miR-23b-3p
- hsa-miR-4262
- hsa-miR-23c
- hsa-miR-181b-3p
- hsa-miR-493-5p
